Organism: Rattus norvegicus
Source: Gene Ontology annotations
Aspect: biological process
Evidence codes: IBA biological aspect of ancestor; IDA direct assay; IEA electronic annotation; IMP mutant phenotype; ISO sequence orthology; ISS sequence or structural similarity

Genes annotated directly (19):
- Mtmr7 (myotubularin related protein 7): acts upstream of or within, ISO | involved in, IEA; IBA
- Mtmr3 (myotubularin related protein 3): involved in, ISS; IBA; IEA; ISO
- Sacm1l (SAC1 like phosphatidylinositide phosphatase): involved in, IMP PMID:10887188; IBA; ISO
- Pip4p2 (phosphatidylinositol-4,5-bisphosphate 4-phosphatase 2): involved in, IEA; ISS; IBA; ISO
- Mtm1 (myotubularin 1): involved in, ISS; IBA; ISO
- Mtmr2 (myotubularin related protein 2): acts upstream of or within, ISO | involved in, IEA; ISO
- Mtmr4 (myotubularin related protein 4): involved in, IEA; ISO
- Inpp5k (inositol polyphosphate-5-phosphatase K): acts upstream of or within, ISO | involved in, IEA; ISO
- Inpp5f (inositol polyphosphate-5-phosphatase F): involved in, IEA; ISO
- Inpp4b (inositol polyphosphate-4-phosphatase type II B): acts upstream of or within, IDA PMID:9295334
- Pip4p1 (phosphatidylinositol-4,5-bisphosphate 4-phosphatase 1): involved in, IEA; IBA; ISO
- Mtmr6 (myotubularin related protein 6): involved in, IBA; ISO
- Mtmr1 (myotubularin related protein 1): involved in, IEA; IBA; ISO
- Inpp5b (inositol polyphosphate-5-phosphatase B): involved in, IEA; ISO
- Synj2 (synaptojanin 2): involved in, IDA PMID:11498538; IEA
- Synj1 (synaptojanin 1): acts upstream of or within, ISO | involved in, IEA; ISO
- Ocrl (OCRL, inositol polyphosphate-5-phosphatase): acts upstream of or within, ISO | involved in, IEA
- Pten (phosphatase and tensin homolog): involved in, IDA PMID:17324556; IMP PMID:20628354; IEA; ISO
- Inpp5e (inositol polyphosphate-5-phosphatase E): acts upstream of or within, ISO | involved in, IEA; IBA

Genes annotated directly: involved in, IEA (10):
- Bpnt1 (3'(2'), 5'-bisphosphate nucleotidase 1)
- Bpnt2 (3'(2'), 5'-bisphosphate nucleotidase 2)
- Fig4 (FIG4 phosphoinositide 5-phosphatase)
- Impa1 (inositol monophosphatase 1)
- Impa2 (inositol monophosphatase 2)
- Inpp1 (inositol polyphosphate-1-phosphatase)
- Inpp5a (inositol polyphosphate-5-phosphatase A)
- Inpp5d (inositol polyphosphate-5-phosphatase D)
- Inpp5j (inositol polyphosphate-5-phosphatase J)
- Inppl1 (inositol polyphosphate phosphatase-like 1)

GO term: phosphatidylinositol dephosphorylation
The process of removing one or more phosphate groups from a phosphatidylinositol.
Identifier: GO:0046856
Synonyms: phosphoinositide dephosphorylation
Parent terms: is a phosphatidylinositol metabolic process; is a phospholipid dephosphorylation
